# basal lamina

Organism: Homo sapiens
Source: Harmonizome dataset COMPARTMENTS Text-mining Protein Localization Evidence Scores
Set type: cellular component
Association: protein-cellular component associations from automated text-mining of biomedical literature
Measurement: association by text-mining

A thin sheet of proteoglycans and glycoproteins, especially laminin, secreted by cells as an extracellular matrix. (Gene Ontology, GO_0005605)

Genes (317):
LAMB2, COL7A1, LAMB3, FN1, NID1, LAMC2, COL17A1, DAG1, LAMA2, RARA, CD44, ACHE, ITGA6, COLQ, TNC, LAMA4, MMP9, MMP2, LAMA3, CD79A, LAMA5, PHYH, ITGB4, LAMA1, ITGA3,
NID2, DMD, MUSK, FTH1, FTL, ITGA7, SDC2, PAX7, F8, AMTN, MMP7, FBLN1, FBLN2, SEBOX, FKTN, MMP14, RAPSN, CDH1, BCAM, UTRN, LAMC1, B3GAT1, LAMB1, KRT14, ODAM,
MMP1, TGFB1, CD151, CD34, MMP3, DOK7, FGF2, ALB, IVL, ITGB1, FRAS1, BCHE, PRIMA1, TIMP2, GFAP, RPSA, LGALS3, FBN1, TIMP1, PRX, FLG, PLAT, B4GALT6, FREM3, MET,
FREM1, FGF1, ENO2, NOTCH3, MMP10, MYOD1, VCAN, ECM1, TINAGL1, CHRNE, ITGA1, BMP1, MAG, WARS1, MMP19, COL4A1, GFPT1, OCLN, EGFR, NCAM1, POMT1, NOTCH4, RFXANK, KRT5, TSPAN18,
THAP2, KRT10, HBA1, PLG, HBA2, PMP22, FREM2, SPARC, PLAU, POMGNT1, AGRN, AKT1, UBL7, ALPG, TJP1, ACP3, ALPP, ALPL, PXN, VEGFA, MYF5, DCN, ITGB8, VCL, PINX1,
FGF7, COL4A5, VWF, AMELX, NGF, QRICH1, AQP4, AMELY, CDH2, OCIAD1, DST, RICTOR, CLDN11, ERBB2, GJA1, MMP8, IL1B, SDC1, DSG1, COL4A3, CLDN5, SGCA, DHH, MYOG, INS,
SYP, NTN1, PCNA, CD9, DSP, MUC5B, KRT3, MRPS21, MED10, FEZF1, SCN4A, MARCHF7, DSG3, GALC, KRT13, MMP13, EDA, DSC1, TP53, KRT1, SDC4, ITGB7, ITGB6, CHAT, HPSE,
FDCSP, IGF1, CALCA, THBS1, TLL1, CSN2, ANGPT2, HSD3B1, BCAN, TIMP3, PTTG1IP, GPC1, ITGA2, FKRP, MAMDC4, COL6A2, ICAM1, KRT8, ERBB3, HGF, TF, MPZ, MMP26, PCOLCE2, TG,
CCM2, AMBN, SHH, PKP1, CCN2, BLCAP, KRT12, NRG1, NGFR, BGN, RECK, PPY, LAD1, HSD17B1, COL4A2, SOX10, TMSB4X, RAC3, CTSF, KRT4, ITGB2, RAC1, EPSTI1, SAG, COL18A1,
MMP12, DYSF, ITGB3, CHRD, KRT20, LACRT, FSCN3, ZNF354B, TIE1, LOX, COL8A1, FSCN1, GNPDA1, NES, TLL2, FSCN2, FRMD3, SRC, KCNJ10, LYZ, CDH5, VEGFC, CD81, CD68, FBN2,
GNAT3, CDC42, LGALS7B, CHST15, MB, CSN1S1, ELANE, ZNF675, JUN, PLXDC1, TNF, DNAH8, SALL2, KRT19, TAC1, ELN, KDR, CNTN6, ITGAV, EBAG9, MEGF10, EMCN, NCAN, MGAT3, GLB1,
ANGPT1, FGF3, SEMA3A, CXCL12, SOX17, FAP, CYP19A1, RTN4RL2, PBK, TH, VCAM1, HES5, SOX8, CCL21, PRAMEF12, MED28, SPON2, FYN, FST, SCPEP1, CHGA, MMP16, SFN, PRRC2A, LYPD3,
POU6F2, DNM2, CCL19, REG3A, GATA6, RUNX2, CLCN2, BMF, KRT7, ITGA5, AQP5, LRIG3, MIR100, CST3, HMCN1, SNTA1, CLDN1
